RNA modification
Caenorhabditis elegans, Gene Ontology annotations

The covalent alteration of one or more nucleotides within an RNA molecule to produce an RNA molecule with a sequence that differs from that coded genetically.

Identifier: GO:0009451
Parent terms: is a RNA metabolic process; is a macromolecule modification
Child terms with annotated genes: rRNA modification (19); RNA methylation (37); pseudouridine synthesis (15); tRNA modification (65); base conversion or substitution editing (4); mRNA modification (5); oxidative RNA demethylation (1); snRNA modification (4); mitochondrial RNA modification (4); RNA acetylation (1)
Aspect: biological process
Evidence codes: IDA direct assay; IEA electronic annotation

Genes annotated directly (2):
- cdd-2 (Cytidine deaminase): involved in, IDA PMID:12071843
- cdd-1 (Cytidine deaminase): involved in, IDA PMID:12071843

Genes annotated directly: involved in, IEA (9):
- B0024.11 (Putative pseudouridine synthase B0024.11)
- dkc-1 (Putative H/ACA ribonucleoprotein complex subunit 4)
- K07E8.7 (Pseudouridine synthase)
- pus-1 (Pseudouridylate synthase 1 homolog;tRNA pseudouridine synthase)
- tag-124 (putative tRNA pseudouridine synthase tag-124)
- Y43B11AR.3 (TruB_N domain-containing protein)
- Y48C3A.20 (tRNA pseudouridine(55) synthase)
- Y73B6BL.29 (tRNA pseudouridine synthase)
- ZK287.7 (RNA_ligase domain-containing protein)

Further genes annotated to more specific terms (88):
- nsun-5 (26S rRNA (cytosine-C(5))-methyltransferase nsun-5)
- trm-61A (tRNA (adenine(58)-N(1))-methyltransferase catalytic subunit TRMT61A)
- mttu-1 (putative mitochondrial tRNA-specific 2-thiouridylase 1)
- nola-3 (Putative H/ACA ribonucleoprotein complex subunit 3)
- Y45F3A.9 (rRNA methyltransferase 1, mitochondrial)
- mpst-4 (Putative thiosulfate sulfurtransferase mpst-4)
- mpst-2 (Rhodanese domain-containing protein)
- tgt-1 (Queuine tRNA-ribosyltransferase catalytic subunit)
- elpc-2 (Elongator complex protein 2)
- garr-1 (putative H/ACA ribonucleoprotein complex subunit 1-like protein)
- F40F9.10 (tRNA(Phe) (4-demethylwyosine(37)-C(7)) aminocarboxypropyltransferase)
- Y48C3A.18 (Threonylcarbamoyl-AMP synthase)
- metl-2 (tRNA N(3)-methylcytidine methyltransferase)
- moc-3 (Molybdopterin-synthase sulfurtransferase)
- C53A5.17 (tRNA (guanine(37)-N(1))-methyltransferase)
- emg-1 (Ribosomal RNA small subunit methyltransferase nep-1)
- C45G9.2 (putative tRNA-dihydrouridine synthase-like protein C45G9.2)
- W03F8.4 (EKC/KEOPS complex subunit TPRKB)
- tfbm-1 (Dimethyladenosine transferase 1, mitochondrial)
- F52C12.2 (18S rRNA aminocarboxypropyltransferase)
- JC8.4 (CMP/dCMP-type deaminase domain-containing protein)
- elpc-3 (Elongator complex protein 3)
- H06I04.3 (Putative rRNA methyltransferase;rRNA methyltransferase)
- henn-1 (Small RNA 2'-O-methyltransferase)
- C27F2.4 (Methyltransferase BUD23)
- wdr-4 (tRNA (guanine-N(7)-)-methyltransferase non-catalytic subunit)
- mpst-7 (Rhodanese domain-containing protein)
- mpst-3 (thiosulfate sulfurtransferase)
- D2005.1 (A to I editase domain-containing protein)
- tag-72 (mRNA cap guanine-N(7) methyltransferase)
- gro-1 (C2H2-type domain-containing protein)
- fib-1 (rRNA 2'-O-methyltransferase fibrillarin)
- F25H8.2 (H/ACA ribonucleoprotein complex non-core subunit NAF1)
- C35D10.12 (Methyltransferase type 11 domain-containing protein)
- F33A8.4 (CTCHY-type domain-containing protein)
- adr-2 (Double-stranded RNA-specific adenosine deaminase adr-2)
- C23G10.7 (putative tRNA (uracil-O(2)-)-methyltransferase)
- F46B6.5 (LisH domain-containing protein)
- mpst-1 (Putative thiosulfate sulfurtransferase mpst-1)
- F45G2.9 (rRNA methyltransferase 2, mitochondrial)
- urm-1 (Ubiquitin-related modifier 1 homolog)
- Y53C12A.10 (tRNA-uridine aminocarboxypropyltransferase 1)
- F13G3.6 (Glycosyltransferase 2-like domain-containing protein)
- nsun-1 (26S rRNA (cytosine-C(5))-methyltransferase nsun-1)
- thum-3 (THUMP domain-containing protein)
- tut-1 (Cytoplasmic tRNA 2-thiolation protein 1)
- tut-2 (Cytoplasmic tRNA 2-thiolation protein 2)
- F46B6.4 (Hflx-type G domain-containing protein)
- trmt-10A (tRNA (guanine(9)-N(1))-methyltransferase)
- B0205.8 (TFG domain-containing protein)
- tgt-2 (Queuine tRNA-ribosyltransferase accessory subunit 2)
- E02H1.1 (putative dimethyladenosine transferase)
- alkb-1 (Fe2OG dioxygenase domain-containing protein)
- R74.7 (Putative tRNA (cytidine(32)/guanosine(34)-2'-O)-methyltransferase)
- mtcu-2 (Protein MTO1 homolog, mitochondrial)
- C04F5.8 (tRNA (guanine(46)-N(7))-methyltransferase)
- Y57G11C.43 (Protein KTI12 homolog)
- trmt-6 (tRNA (adenine(58)-N(1))-methyltransferase non-catalytic subunit TRM6)
- Y92H12BL.1 (TRAM domain-containing protein;Threonylcarbamoyladenosine tRNA methylthiotransferase)
- Y49A3A.3 (tRNA:m(4)X modification enzyme TRM13)
- dph-3 (DPH-type MB domain-containing protein;Diphthamide biosynthesis protein 3)
- mtcu-1 (TrmE-type G domain-containing protein)
- metl-1 (tRNA (guanine-N(7)-)-methyltransferase)
- T24C12.3 (Carbohydrate kinase PfkB domain-containing protein)
- secs-1 (O-phosphoseryl-tRNA(Sec) selenium transferase)
- Y92H12A.5 (tRNA (32-2'-O)-methyltransferase regulator THADA)
- thum-1 (THUMP domain-containing protein)
- Y17G7B.18 (putative RNA methyltransferase Y17G7B.18)
- elpc-1 (Elongator complex protein 1)
- adr-1 (A-to-I RNA editing regulator adr-1)
- dus-2 (DRBM domain-containing protein)
- Y37E11B.5 (tRNA-dihydrouridine(47) synthase)
- elpc-4 (Elongator complex protein 4)
- nsun-2 (Doublecortin domain-containing protein;SAM-dependent MTase RsmB/NOP-type domain-containing protein;tRNA (cytosine(34)-C(5))-methyltransferase)
- Y48A6B.3 (Putative H/ACA ribonucleoprotein complex subunit 2-like protein)
- tgs-1 (Trimethylguanosine synthase)
- C01G10.10 (putative tRNA N6-adenosine threonylcarbamoyltransferase, mitochondrial)
- C11D2.4 (Queuosine 5'-phosphate N-glycosylase/hydrolase)
- alkb-8 (Fe2OG dioxygenase domain-containing protein)
- mpst-6 (thiosulfate sulfurtransferase)
- mpst-5 (thiosulfate sulfurtransferase)
- trm-1 (tRNA (guanine(26)-N(2))-dimethyltransferase)
- F36A2.2 (tRNA-dihydrouridine(16/17) synthase)
- T14B4.1 (tRNA/rRNA methyltransferase SpoU type domain-containing protein)
- F25B5.5 (CDK5RAP1-like protein)
- metl-5 (rRNA N(6)-adenosine-methyltransferase metl-5)
- nath-10 (RNA cytidine acetyltransferase)
- Y71H2AM.1 (N(6)-L-threonylcarbamoyladenine synthase)
